GO0007130 synaptonemal complex assembly
Homo sapiens, miEAA, miRWalk GO mature

microRNAs (25):
hsa-let-7b-5p, hsa-miR-1-3p, hsa-miR-1226-3p, hsa-miR-1303, hsa-miR-151a-3p, hsa-miR-155-5p, hsa-miR-16-5p, hsa-miR-186-5p, hsa-miR-192-5p, hsa-miR-193b-3p, hsa-miR-20a-5p, hsa-miR-215-5p, hsa-miR-222-3p, hsa-miR-296-3p, hsa-miR-331-3p, hsa-miR-34a-5p, hsa-miR-378a-5p, hsa-miR-421, hsa-miR-484, hsa-miR-615-3p, hsa-miR-744-5p, hsa-miR-760, hsa-miR-877-3p, hsa-miR-92a-3p, hsa-miR-92b-3p
